# regulation of smoothened signaling pathway

Organism: Danio rerio
Source: ZFIN single-gene phenotypes, by affected structure or process
Aspect: biological process

Any process that modulates the frequency, rate or extent of smoothened signaling.

Genes whose perturbation gives this phenotype (6):
- arl6ip1 (ARL6 interacting reticulophagy regulator 1): (disrupted) AB + MO1-arl6ip1 + MO4-tp53 ZDB-PUB-120326-14
- boc (BOC cell adhesion associated, oncogene regulated): (process quality) vu17Tg + MO1-boc ZDB-PUB-101201-47; (decreased process quality) boc<co24/co24> ZDB-PUB-210601-15; (process quality) boc<ty54z/ty54z> ZDB-PUB-101201-47; 1 more
- rest (RE1-silencing transcription factor): (disrupted) WT + MO1-rest ZDB-PUB-100211-3
- stk36 (serine/threonine kinase 36 (fused homolog, Drosophila)): (disrupted) WT + MO1-stk36 ZDB-PUB-030714-4; (disrupted) WT + MO2-stk36 ZDB-PUB-030714-4
- sufu (suppressor of fused homolog (Drosophila)): (disrupted) WT + MO1-sufu ZDB-PUB-030714-4; (disrupted) WT + MO2-sufu ZDB-PUB-030714-4
- zic2a (zic family member 2 (odd-paired homolog, Drosophila), a): (disrupted) AB + MO3-zic2a ZDB-PUB-091101-13

Identifier: GO:0008589
Synonyms: regulation of hedgehog signaling pathway; regulation of hh signaling pathway; regulation of smoothened signalling pathway
Parent terms: is a regulation of signal transduction
Regulates: regulates smoothened signaling pathway
